# meiotic DNA integrity checkpoint signaling

Organism: Xenopus tropicalis
Source: Gene Ontology annotations
Aspect: biological process
Evidence codes: IBA biological aspect of ancestor

A signal transduction process that controls cell cycle progression in response to changes in DNA structure by monitoring the integrity of the DNA during meiosis. The DNA integrity checkpoint begins with detection of DNA damage, defects in DNA structure or DNA replication, and ends with signal transduction.

Genes annotated directly (1):
- hus1 (HUS1 checkpoint clamp component): involved in, IBA

Identifier: GO:0044778
Synonyms: meiotic DNA integrity checkpoint
Parent terms: is a DNA integrity checkpoint signaling; is a meiotic cell cycle checkpoint signaling
